Gene set: TG(20:1(11Z)/20:4(8Z,11Z,14Z,17Z)/20:3n6)
Species: Homo sapiens
Database: Harmonizome dataset HMDB Metabolites of Enzymes
Link: http://www.hmdb.ca/metabolites/HMDB50782
Set type: metabolite
Association: protein-metabolite associations by manual literature curation
Measurement: association by literature curation

Genes (34):
- CETP (cholesteryl ester transfer protein)
- LPL (lipoprotein lipase)
- LIPE (lipase E, hormone sensitive type)
- APOA5 (apolipoprotein A5)
- APOC3 (apolipoprotein C3)
- CPT1A (carnitine palmitoyltransferase 1A)
- APOE (apolipoprotein E)
- PNLIPRP1 (pancreatic lipase related protein 1)
- DGAT2 (diacylglycerol O-acyltransferase 2)
- APOA1 (apolipoprotein A1)
- LIPG (lipase G, endothelial type)
- P4HB (prolyl 4-hydroxylase subunit beta)
- CES1 (carboxylesterase 1)
- APOB (apolipoprotein B)
- CD36 (CD36 molecule (CD36 blood group))
- LIPC (lipase C, hepatic type)
- MOGAT2 (monoacylglycerol O-acyltransferase 2)
- MGLL (monoglyceride lipase)
- MTTP (microsomal triglyceride transfer protein)
- PLB1 (phospholipase B1)
- CPT2 (carnitine palmitoyltransferase 2)
- MOGAT3 (monoacylglycerol O-acyltransferase 3)
- PNLIP (pancreatic lipase)
- PNLIPRP2 (pancreatic lipase related protein 2 (gene/pseudogene))
- CEL (carboxyl ester lipase)
- PNPLA3 (patatin like domain 3, 1-acylglycerol-3-phosphate O-acyltransferase)
- DGAT1 (diacylglycerol O-acyltransferase 1)
- APOA4 (apolipoprotein A4)
- LIPF (lipase F, gastric type)
- SLC27A1 (solute carrier family 27 member 1)
- LIPA (lipase A, lysosomal acid type)
- PNPLA4 (patatin like domain 4, phospholipase and triacylglycerol lipase)
- CPT1B (carnitine palmitoyltransferase 1B)
- MOGAT1 (monoacylglycerol O-acyltransferase 1)
